Organism: Homo sapiens
Source: miEAA, TransmiR Transcription factors precursor

microRNAs (121):
hsa-let-7i, hsa-mir-10396a, hsa-mir-10397, hsa-mir-107, hsa-mir-12136, hsa-mir-1278, hsa-mir-1288, hsa-mir-1302-4, hsa-mir-146a, hsa-mir-1539, hsa-mir-155, hsa-mir-181c, hsa-mir-181d, hsa-mir-1914, hsa-mir-21, hsa-mir-216a, hsa-mir-2278, hsa-mir-2392, hsa-mir-29b-2, hsa-mir-29c, hsa-mir-30a, hsa-mir-3128, hsa-mir-3142, hsa-mir-3164, hsa-mir-3175,
hsa-mir-3178, hsa-mir-3183, hsa-mir-3190, hsa-mir-3191, hsa-mir-3193, hsa-mir-3196, hsa-mir-3198-2, hsa-mir-324, hsa-mir-330, hsa-mir-337, hsa-mir-339, hsa-mir-33a, hsa-mir-3646, hsa-mir-3648-2, hsa-mir-3659, hsa-mir-3675, hsa-mir-3681, hsa-mir-3925, hsa-mir-4278, hsa-mir-4307, hsa-mir-4425, hsa-mir-4440, hsa-mir-4482, hsa-mir-4485, hsa-mir-4493,
hsa-mir-4496, hsa-mir-4499, hsa-mir-4506, hsa-mir-4507, hsa-mir-4511, hsa-mir-4512, hsa-mir-4519, hsa-mir-4537, hsa-mir-4538, hsa-mir-4539, hsa-mir-4635, hsa-mir-4645, hsa-mir-4659a, hsa-mir-4659b, hsa-mir-4727, hsa-mir-4756, hsa-mir-4765, hsa-mir-4799, hsa-mir-483, hsa-mir-492, hsa-mir-5009, hsa-mir-5087, hsa-mir-5094, hsa-mir-548s, hsa-mir-5581,
hsa-mir-564, hsa-mir-5692b, hsa-mir-5692c-1, hsa-mir-5695, hsa-mir-5697, hsa-mir-582, hsa-mir-6077, hsa-mir-614, hsa-mir-625, hsa-mir-637, hsa-mir-642a, hsa-mir-647, hsa-mir-6514, hsa-mir-6516, hsa-mir-6529, hsa-mir-665, hsa-mir-6719, hsa-mir-6748, hsa-mir-6752, hsa-mir-6766, hsa-mir-6769a, hsa-mir-6772, hsa-mir-6798, hsa-mir-6802, hsa-mir-6803,
hsa-mir-6804, hsa-mir-6806, hsa-mir-6808, hsa-mir-6815, hsa-mir-6843, hsa-mir-6872, hsa-mir-6878, hsa-mir-6882, hsa-mir-6889, hsa-mir-6890, hsa-mir-711, hsa-mir-759, hsa-mir-766, hsa-mir-7847, hsa-mir-7974, hsa-mir-8071-1, hsa-mir-8075, hsa-mir-8077, hsa-mir-8085, hsa-mir-937, hsa-mir-9898

microRNA set: BCL3
